microRNA set: positive regulation of endothelial cell proliferation (GO:0001938)
Species: Rattus norvegicus
Database: miEAA, GO Annotations indirect mature

microRNAs (18):
- rno-miR-138-5p
- rno-miR-140-5p
- rno-miR-150-5p
- rno-miR-190a-5p
- rno-miR-200a-3p
- rno-miR-203a-3p
- rno-miR-27b-3p
- rno-miR-290
- rno-miR-29a-3p
- rno-miR-29b-3p
- rno-miR-29c-3p
- rno-miR-30c-1-3p
- rno-miR-34a-5p
- rno-miR-384-5p
- rno-miR-494-3p
- rno-miR-93-5p
- rno-miR-99a-5p
- rno-miR-9a-5p
